Set: galnt3
Organism: Homo sapiens
Source: Harmonizome dataset GeneRIF Biological Term Annotations
Set type: biological term
Association: gene-biological term associations from literature-supported statements describing functions of genes
Measurement: association by literature curation
polypeptide N-acetylgalactosaminyltransferase 3. This gene encodes UDP-GalNAc transferase 3, a member of the GalNAc-transferases family. This family transfers an N-acetyl galactosamine to the hydroxyl group of a serine or threonine residue in the first step of O-linked oligosaccharide biosynthesis. Individual GalNAc-transferases have distinct activities and initiation of O-glycosylation is regulated by a repertoire of GalNAc-transferases. The protein encoded by this gene is highly homologous to other family members, however the enzymes have different substrate specificities. [provided by RefSeq, Jul 2008] (NCBI Entrez Gene Database, 2591)

Genes (5):
- FGF23 (fibroblast growth factor 23)
- GALNT12 (polypeptide N-acetylgalactosaminyltransferase 12)
- GALNT13 (polypeptide N-acetylgalactosaminyltransferase 13)
- GALNT3 (polypeptide N-acetylgalactosaminyltransferase 3)
- GALNT8 (polypeptide N-acetylgalactosaminyltransferase 8)
